appendage development
Homo sapiens, Harmonizome dataset GO Biological Process Annotations 2015

The process whose specific outcome is the progression of an appendage over time, from its formation to the mature structure. An appendage is an organ or part that is attached to the trunk of an organism, such as a limb or a branch. (Gene Ontology, GO_0048736)

Link: http://amigo.geneontology.org/amigo/term/GO:0048736
Set type: biological process

Genes (19):
- BBS7 (Bardet-Biedl syndrome 7)
- BMPR2 (bone morphogenetic protein receptor type 2)
- CHD7 (chromodomain helicase DNA binding protein 7)
- COMP (cartilage oligomeric matrix protein)
- GREM1 (gremlin 1, DAN family BMP antagonist)
- IFT122 (intraflagellar transport 122)
- IFT172 (intraflagellar transport 172)
- INTU (inturned planar cell polarity protein)
- LNPK (lunapark, ER junction formation factor)
- LRP4 (LDL receptor related protein 4)
- MED31 (mediator complex subunit 31)
- MEOX2 (mesenchyme homeobox 2)
- NOG (noggin)
- NR2F2 (nuclear receptor subfamily 2 group F member 2)
- RARA (retinoic acid receptor alpha)
- RAX (retina and anterior neural fold homeobox)
- RC3H2 (ring finger and CCCH-type domains 2)
- SALL1 (spalt like transcription factor 1)
- SMOC1 (SPARC related modular calcium binding 1)
